Organism: Saccharomyces cerevisiae S288C
Source: Gene Ontology annotations
Aspect: cellular component
Evidence codes: IBA biological aspect of ancestor; IDA direct assay; IPI physical interaction

Genes annotated directly (3):
- TOF1 (Tof1p): part of, IPI PMID:14742714; IDA PMID:19819872; IBA
- CSM3 (Csm3p): part of, IPI PMID:14742714; IDA PMID:19819872; IBA
- MRC1 (chromatin-modulating protein MRC1): part of, IDA PMID:19819872

GO term: replication fork protection complex
A heterotrimeric replication-pausing complex conserved in eukaryotes and associated with the replication fork; the complex stabilizes stalled replication forks and is thought to be involved in coordinating leading- and lagging-strand synthesis and in replication checkpoint signaling. Required for maximal fork speed both in vivo and in vitro.
Identifier: GO:0031298
Synonyms: fork pausing complex; FPC
Parent terms: is a nuclear protein-containing complex; part of nuclear replication fork
